Gene set: rna seq data for human thyroid cancer
Species: Homo sapiens
Database: Enrichr library Enrichr Users Contributed Lists 2020
Set type: gene lists contributed by users
Resource: https://maayanlab.cloud/Enrichr

Genes (51):
SLC35F2 S100A6 TMSB10 TXNL4A ANO3 TRPM3 DHFR FKBP1C DHFR2 PID1 RASGRP3 NME2 ZNF605 LRRTM3 NME2P1 ANGPT4 LGR5 PABPC1 CHFR PABPC3 GOLGA3 DLG2 CLEC6A LRRTM4 THTPA
RPS18 CTNNA3 KIAA0825 ACTB ZNF318 SLC28A1 FKBP1A GLDC CD80 NAA11 INO80D PTGFR VIM ATPAF2 RPL8 GPC5 COX7A2P2 COX7A2 AGBL1 HSP90AB1 LRP1B ROBO2 SOAT2 HSP90AB3P NME1-NME2
ACTG1
